rno-miR-25-5p
Rattus norvegicus, miRDB v6.0

Method: targets predicted by MirTarget, scored from 50 to 100; a score above 80 is most likely real

Predicted targets, score 80 to 90 (1):
- Ghsr (growth hormone secretagogue receptor)

Predicted targets, score 90 to 100 (1):
Hip1
